maternal process involved in female pregnancy
Sus scrofa, Gene Ontology annotations

A reproductive process occurring in the mother that allows an embryo or fetus to develop within it.

Identifier: GO:0060135
Parent terms: is a multicellular organismal reproductive process; part of female pregnancy
Child terms with annotated genes: maternal placenta development (9)
Aspect: biological process
Evidence codes: IEA electronic annotation

Genes annotated directly (1):
- HAVCR2 (hepatitis A virus cellular receptor 2): involved in, IEA

Further genes annotated to more specific terms (9):
- PARP2 (poly(ADP-ribose) polymerase 2)
- DCAF13 (DDB1 and CUL4 associated factor 13)
- TPPP3 (tubulin polymerization promoting protein family member 3)
- TMED2 (transmembrane p24 trafficking protein 2)
- GHSR (growth hormone secretagogue receptor)
- METTL1 (methyltransferase 1, tRNA methylguanosine)
- VDR (vitamin D receptor)
- GHRL (ghrelin and obestatin prepropeptide)
- PTN (pleiotrophin)
